Organism: Mus musculus (genes given as human orthologs)
Source: Harmonizome dataset MPO Gene-Phenotype Associations
Set type: phenotype
Association: gene-phenotype associations from phenotyping studies of knockout mice
Measurement: association by various assays depending on phenotype

Genes (11):
- JUN (Jun proto-oncogene, AP-1 transcription factor subunit)
- RCHY1 (ring finger and CHY zinc finger domain containing 1)
- ERCC2 (ERCC excision repair 2, TFIIH core complex helicase subunit)
- TP53 (tumor protein p53)
- HIPK2 (homeodomain interacting protein kinase 2)
- HIPK1 (homeodomain interacting protein kinase 1)
- XPA (XPA, DNA damage recognition and repair factor)
- SHC1 (SHC adaptor protein 1)
- CUL9 (cullin 9)
- APEX1 (apurinic/apyrimidinic endodeoxyribonuclease 1)
- PMAIP1 (phorbol-12-myristate-13-acetate-induced protein 1)

Gene set: decreased cellular sensitivity to ultraviolet irradiation
reduced incidence of cell death following exposure to ultraviolet irradiation (Mammalian Phenotype Ontology, MP_0008411)
Link: http://www.informatics.jax.org/searches/Phat.cgi?id=MP:0008411
